Organism: Schizosaccharomyces pombe
Source: PomBase single-locus phenotype annotations

Genes whose perturbation gives this phenotype (16):
- imp2 (F-BAR domain protein Imp2): imp2+ (wild_type, Overexpression, microscopy) PMID:9786952
- cdc12 (cytokinetic formin Cdc12): cdc12-112 (amino_acid_mutation, Not assayed or wild type, microscopy) PMID:12214236; cdc12delta1451-1538 (partial_amino_acid_deletion, Overexpression, microscopy) PMID:24115772
- cdc3 (profilin): cdc3-313 (unknown, Not assayed or wild type, microscopy) PMID:12214236
- bgs1 (primary septum and spore wall linear 1,3-beta-glucan synthase catalytic subunit Bgs1): cps1-191 (unknown, Not assayed or wild type, microscopy) PMID:26132084
- byr4 (two-component GAP Byr4): byr4-7A (amino_acid_mutation, Not assayed or wild type, microscopy) PMID:24920823
- sid1 (PAK-like GC kinase Sid1): sid1-239 (amino_acid_mutation, Not assayed or wild type, microscopy) PMID:15265986
- trs120 (TRAPP complex subunit Trs120): trs120delta (deletion, microscopy) PMID:27082518
- ain1 (alpha-actinin): ain1delta (deletion, microscopy) PMID:33131769
- adf1 (cofilin): adf1-M3 (amino_acid_mutation, Not assayed or wild type, microscopy) PMID:22024167; adf1-M2 (amino_acid_mutation, Not assayed or wild type, microscopy) PMID:22024167; adf1-1 (amino_acid_mutation, Not assayed or wild type, microscopy) PMID:22024167; 1 more
- rng2 (IQ motif containing GTPase activating protein): rng2-12D (amino_acid_mutation, Not assayed or wild type, microscopy) PMID:33131769
- mad2 (mitotic spindle checkpoint protein Mad2): mad2delta (deletion, Other) PMID:19736319
- clp1 (Cdc14 family protein phosphatase Clp1): clp1delta (deletion, microscopy) PMID:15265986
- pom2 (DYRK family protein kinase Pom2): pom2+ (wild_type, Overexpression, microscopy) PMID:22174761
- cdc15 (F-BAR domain protein Cdc15): cdc15-K163E (amino_acid_mutation, Not assayed or wild type, microscopy) PMID:26702831; cdc15-140 (unknown, Not assayed or wild type, microscopy) PMID:23966468; cdc15-delta2(IDR) (partial_amino_acid_deletion, Not assayed or wild type, microscopy) PMID:31509478; 1 more
- hos2 (class 1 histone deacetylase Hos2): hos2delta (deletion, microscopy) PMID:22559741
- sid2 (serine/threonine protein kinase (NDR family) Sid2): sid2-250 (amino_acid_mutation, Not assayed or wild type, microscopy) PMID:15265986; sid2-250 (amino_acid_mutation, Not assayed or wild type, microscopy) PMID:20805322

Phenotype: premature actomyosin contractile ring disassembly
A cytokinesis phenotype observed in the vegetative growth phase of the life cycle in which the contractile ring collapses or disassembles upon initiation of contraction during anaphase B. Septum formation typically does not occur in cells in which the contractile ring has collapsed.
Identifier: FYPO:0001904
Synonyms: abnormal contractile ring contraction with contractile ring collapse; actomyosin contractile ring collapse; actomyosin contractile ring collapse upon contraction; actomyosin contractile ring disassembly before septation; advanced actomyosin contractile ring disassembly; premature actomyosin contractile ring disassembly during vegetative growth
Parent terms: is a abnormal cytokinesis during vegetative growth; is a abnormal actomyosin contractile ring organization
